Organism: Mus musculus
Source: Alliance of Genome Resources disease annotations
Evidence codes: IEA electronic annotation

Associated genes (4):
- Cpap (centrosome assembly and centriole elongation protein): implicated via orthology, IEA based on CPAP (Hsa), Sas-4 (Dme)
- Tcp10a (t-complex protein 10a): implicated via orthology, IEA based on Sas-4 (Dme)
- Tcp10b (t-complex protein 10b): implicated via orthology, IEA based on Sas-4 (Dme)
- Tcp10c (t-complex protein 10c): implicated via orthology, IEA based on Sas-4 (Dme)

Disease: primary autosomal recessive microcephaly 6
A primary autosomal recessive microcephaly that has material basis in homozygous or compound heterozygous mutation in the CENPJ gene on chromosome 13q12.
Identifier: DOID:0070290
Synonyms: MCPH6
Parent terms: is a autosomal recessive primary microcephaly
